# MP:0005408 hypopigmentation

Organism: Mus musculus
Source: Enrichr library MGI Mammalian Phenotype 2017
Set type: genes associated with a phenotype

Genes (21):
- Aebp2 (AE binding protein 2)
- Atp7b (ATPase, copper transporting, beta polypeptide)
- Bcl2 (B cell leukemia/lymphoma 2)
- Fig4 (FIG4 phosphoinositide 5-phosphatase)
- Gli3 (GLI-Kruppel family member GLI3)
- Kitl (kit ligand)
- Lyst (lysosomal trafficking regulator)
- Magoh (mago homolog, exon junction complex core component)
- Mbtps1 (membrane-bound transcription factor peptidase, site 1)
- Mitf (melanogenesis associated transcription factor)
- Myo5a (myosin VA)
- Pah (phenylalanine hydroxylase)
- Pax3 (paired box 3)
- Pcbd1 (pterin 4 alpha carbinolamine dehydratase/dimerization cofactor of hepatocyte nuclear factor 1 alpha (TCF1) 1)
- Rab27a (RAB27A, member RAS oncogene family)
- Sema3c (sema domain, immunoglobulin domain (Ig), short basic domain, secreted, (semaphorin) 3C)
- Slc24a5 (solute carrier family 24, member 5)
- Slc45a2 (solute carrier family 45, member 2)
- Tbx19 (T-box 19)
- Tyr (tyrosinase)
- Vps33a (VPS33A CORVET/HOPS core subunit)
